# GOBP_NEGATIVE_REGULATION_OF_CELL_CYCLE_PROCESS

Organism: Homo sapiens
Source: MSigDB 2026.2.Hs, GO biological process

negative regulation of cell cycle process

Members (311):
RFWD3 CENPF PARP9 ANAPC15 FZR1 RAD9A MIR362 RPS27L HUS1B BRSK1 FOXO4 EME1 CCAR2 TAOK3 CLSPN CDCA8 NEK2 STK38 INTS3 MIR29A GMNN DNA2 SLFN11 BUB1 TSNAX
APBB2 CDC5L DUX4 KLHL22 GPNMB POC5 DAB2IP MIR451A BMP7 PRMT2 MIR15B GPR15LG CDT1 SPDL1 PPP1R10 CDC7 NABP2 BABAM1 MOS STK35 CHFR ATF2 CDC6 CDK5RAP3 AVEN
TTI2 MIR424 CLOCK TOM1L1 WDR76 CDKN1B PRKDC MDC1 PKMYT1 BABAM2 GPR132 BRCC3 FBXO43 TTI1 DTL KNL1 RBL2 CDC20 PTEN DGKZ TIPIN DYNLRB1 CHEK2 ATRX DMRT1
AURKC TNKS MIR137 HASPIN NUF2 MYO16 AURKB XRCC3 MAD2L1 NEK11 INTS7 HLA-G UFL1 CHEK1 ABRAXAS1 BMP4 TRIR CDK5RAP2 SKP1 MIR10A RFC3 BRCA1 CDKN1A MIR892B BAZ1B
PRAP1 MIR26A1 FAM107A E2F7 FBXO5 DCUN1D3 USP28 TAOK2 CENATAC CRY1 ZNF655 CCNF WAC TOPBP1 RAD21 SDE2 ZWILCH RBX1 MIR133B MIR29C TFDP3 RFPL1 CUL1 ATF5 CDK2AP2
FBXO31 RAD17 CEP63 CCND1 KAT2B TICRR TP53 JADE1 CDC73 RGCC E2F1 TIMELESS CDKN1C RAD9B PRP4K CDK2 APBB1 NAE1 TTK RBM14 LCMT1 RBL1 ATM RB1 MIR195
BRD4 MIR15A BRIP1 DUSP1 CDKN2D TIPRL MIR638 TERF2 MAD2L1BP KANK2 NPM1 H2AX SOX2 SKA3 TAOK1 TRIM39 DYNLL1 HINFP CCNB1 DYNC1I2 DYNC1I1 BUB3 ZW10 IK SPC25
DYNLL2 TERF1 TEX14 CACNB4 TPR ZNF830 MUC1 FBXO4 BLM KAT2A DYNLT3 ATRIP HORMAD2 FANCD2 KLF4 DYNC1H1 WEE1 CDC45 TELO2 USP44 MBTPS1 HEXIM2 CRLF3 NME6 PINX1
PABIR1 CHMP4C ZFYVE19 MACROH2A1 SAXO6 NDC80 TMEM67 NBN DYNC1LI1 APC PRPF19 SKA1 NAA10 HUS1 INCENP CDKN2B MIR16-1 SIRT1 BIRC5 BARD1 DYNLRB2 MUS81 ZFP36L1 MIIP EIF2AK4
TRIAP1 RPA2 MIR873 DONSON PDIK1L UIMC1 TRIM37 RPA4 LYN RFC4 MRNIP MIR29B1 BUB1B ETAA1 GFI1B FOXN3 DBF4 MAD2L2 IER3 MRE11 INHBA RBBP8 CDK1 KIF25 ZWINT
BRCA2 DACT1 RAD1 MIR503 CDC14B DTX3L MIR193A RFC2 DYNLT1 ESPL1 TRIP13 SMARCA5 RAD50 GPER1 MAD1L1 ZNF207 WAPL RHNO1 RFC5 NOP53 HORMAD1 VPS4A ATR ACVR1 BRD7
SETMAR PKD2 NABP1 INIP EME2 MAP3K20 RAD51 DOT1L RINT1 FHL1 ZFP36L2 ERCC6 DLG1 PLK1 TMSB4X ZC3H12D PLK3 NANOS2 TOM1L2 NEK1 CHMP2A MIR30C2 MIR19B1 CCL2 BCL6
KNTC1 FBXO6 SUSD2 GNB1L FEM1B GTPBP4 GEN1 E2F8 SPC24 MIR133A1 TP53BP1

Exact source: GO:0010948
